Phenotype: Hypertension
Organism: Homo sapiens
Source: Human Phenotype Ontology gene annotations (part 2 of 2)
The presence of chronic increased pressure in the systemic arterial system.
Identifier: HP:0000822
Synonyms: Arterial hypertension; Systemic hypertension
Parent terms: is a Increased blood pressure
Child terms with annotated genes: Episodic hypertension (6); Hypertension associated with pheochromocytoma (17); Hypertensive crisis (37); Renovascular hypertension (28); Hypertension resistant to conventional therapy (2)

Genes with this phenotype in their diseases, continued:
- OAS2: autoimmune interstitial lung, joint, and kidney disease (OMIM:621409, 1/1)
- PAM16: autosomal recessive spondylometaphyseal dysplasia, Megarbane type (OMIM:613320)
- SCAPER: Bardet-Biedl syndrome (ORPHA:110, frequent)
- EFEMP2: Familial thoracic aortic aneurysm and aortic dissection (ORPHA:91387, frequent)
- GCH1: Autosomal dominant dopa-responsive dystonia (ORPHA:98808, occasional)
- CFI: atypical hemolytic-uremic syndrome with I factor anomaly (OMIM:612923, frequent)
- NDUFAF6 (NADH:ubiquinone oxidoreductase complex assembly factor 6): Fanconi renotubular syndrome 5 (OMIM:618913, 7/19)
- DNAJB11: polycystic kidney disease 6 with or without polycystic liver disease (OMIM:618061, 11/20); Autosomal dominant polycystic kidney disease (ORPHA:730, frequent)
- LRPPRC: congenital lactic acidosis, Saguenay-Lac-Saint-Jean type (OMIM:220111, 1/10)
- DNMT3A: Sporadic pheochromocytoma/secreting paraganglioma (ORPHA:276621, frequent)
- BRCA2: Nephroblastoma (ORPHA:654, occasional)
- FEM1B: neurodevelopmental disorder with behavioral, ear, and skeletal abnormalities (OMIM:621263, 1/1)
- ELN: Supravalvular aortic stenosis (ORPHA:3193, occasional); Williams syndrome (ORPHA:904, frequent); Williams-Beuren syndrome (OMIM:194050, 50%); 1 more
- DEPDC5: developmental and epileptic encephalopathy 111 (OMIM:620504, 1/1)
- HBB: sickle cell disease (OMIM:603903)
- EDA2R: X-linked hypohidrotic ectodermal dysplasia (ORPHA:181, occasional)
- SMAD2: Familial thoracic aortic aneurysm and aortic dissection (ORPHA:91387, frequent)
- GANAB (glucosidase II alpha subunit): polycystic kidney disease 3 with or without polycystic liver disease (OMIM:600666, 6/18); Autosomal dominant polycystic kidney disease (ORPHA:730, frequent)
- MYLK: Familial thoracic aortic aneurysm and aortic dissection (ORPHA:91387, frequent)
- TGFB2: Familial thoracic aortic aneurysm and aortic dissection (ORPHA:91387, frequent)
- RNU4ATAC: microcephalic osteodysplastic primordial dwarfism type I (OMIM:210710, 2/10)
- VAC14: Yunis-Varon syndrome (ORPHA:3472, occasional)
- SCNN1A: Liddle syndrome 3 (OMIM:618126, 2/2); Liddle syndrome (ORPHA:526, very frequent)
- BUD23: Williams syndrome (ORPHA:904, frequent)
- CACNA1H: hyperaldosteronism, familial, type IV (OMIM:617027, 5/5)
- HGD: Alkaptonuria (ORPHA:56, occasional)
- GUCY1A1: Moyamoya disease with early-onset achalasia (OMIM:615750, 4/4); Moyamoya disease with early-onset achalasia (ORPHA:401945, frequent)
- CFAP418: Bardet-Biedl syndrome (ORPHA:110, frequent)
- LDLR: Homozygous familial hypercholesterolemia (ORPHA:391665, frequent)
- ADRA2A: lipodystrophy, familial partial, type 8 (OMIM:620679, 3/3)
- MBTPS2: IFAP syndrome 1, with or without BRESHECK syndrome (OMIM:308205, 1/13)
- LZTFL1: Bardet-Biedl syndrome (ORPHA:110, frequent)
- DHCR7: Smith-Lemli-Opitz syndrome (OMIM:270400, 1/1)
- ZNF365: Narcolepsy type 1 (ORPHA:2073, frequent)
- SCNN1B: Liddle syndrome 1 (OMIM:177200, 3/3); Liddle syndrome (ORPHA:526, very frequent)
- TGFBR3: Familial cerebral saccular aneurysm (ORPHA:231160, frequent)
- PDE11A: pigmented nodular adrenocortical disease, primary, 2 (OMIM:610475); Carney complex (ORPHA:1359, occasional)
- CYP11B2: Familial hyperaldosteronism type I (ORPHA:403, very frequent)
- MT-ND1: MELAS syndrome (OMIM:540000)
- TMEM237: Joubert syndrome 14 (OMIM:614424, frequent)
- SPRY2: IgA nephropathy, susceptibility to, 3 (OMIM:616818, 3/10)
- BBS4: Bardet-Biedl syndrome (ORPHA:110, frequent)
- PTPN22: Systemic lupus erythematosus (ORPHA:536, frequent); Granulomatosis with polyangiitis (ORPHA:900, occasional)
- ARL6 (ARF like GTPase 6): Bardet-Biedl syndrome 1 (OMIM:209900); Bardet-Biedl syndrome (ORPHA:110, frequent)
- ZNRF3 (zinc and ring finger 3): Adrenocortical carcinoma (ORPHA:1501, frequent)
- HEY2: Familial thoracic aortic aneurysm and aortic dissection (ORPHA:91387, frequent)
- DCDC2: Senior-Boichis syndrome (ORPHA:84081, frequent)
- KDM1A (lysine demethylase 1A): Cushing syndrome due to bilateral macronodular adrenocortical disease (ORPHA:189427, frequent)
- DZIP1L: Autosomal recessive polycystic kidney disease (ORPHA:731, very frequent); polycystic kidney disease 5 (OMIM:617610, 5/7)
- NSMCE2: Seckel syndrome 10 (OMIM:617253)
- MT-TL1: MELAS syndrome (OMIM:540000)
- WDPCP: Bardet-Biedl syndrome (ORPHA:110, frequent)
- CFHR3: hemolytic uremic syndrome, atypical, susceptibility to, 1 (OMIM:235400)
- COL4A3: X-linked Alport syndrome (OMIM:301050); autosomal dominant Alport syndrome (OMIM:104200)
- CAV1: partial lipodystrophy, congenital cataracts, and neurodegeneration syndrome (OMIM:606721, 1/3)
- SDHC: Hereditary pheochromocytoma-paraganglioma (ORPHA:29072, frequent); Carney triad (ORPHA:139411, occasional)
- SMAD6: Familial bicuspid aortic valve (ORPHA:402075, frequent)
- NCF1 (neutrophil cytosolic factor 1): Williams syndrome (ORPHA:904, frequent)
- THSD4: Familial thoracic aortic aneurysm and aortic dissection (ORPHA:91387, frequent)
- SDHAF2: Hereditary pheochromocytoma-paraganglioma (ORPHA:29072, frequent)
- HCRT: Narcolepsy type 1 (ORPHA:2073, frequent)
- ABCB6: Familial pseudohyperkalemia (ORPHA:90044, frequent)
- NR4A2: Autosomal dominant dopa-responsive dystonia (ORPHA:98808, occasional)
- MT-CO1: MELAS syndrome (OMIM:540000)
- COL3A1: Vascular Ehlers-Danlos syndrome (ORPHA:286, occasional); Familial cerebral saccular aneurysm (ORPHA:231160, frequent)
- FBN1: Isolated ectopia lentis (ORPHA:1885, occasional); Stiff skin syndrome (ORPHA:2833, occasional); progeroid and marfanoid aspect-lipodystrophy syndrome (OMIM:616914, occasional); 1 more
- MTFMT: combined oxidative phosphorylation defect type 15 (OMIM:614947, 1/3)
- KCNJ5: Familial hyperaldosteronism type III (ORPHA:251274, obligate); familial hyperaldosteronism type III (OMIM:613677, 3/3)
- MT-TK: MELAS syndrome (OMIM:540000); Mitochondrial DNA-related cardiomyopathy and hearing loss (ORPHA:1349, occasional)
- LAMB1: adult-onset leukoencephalopathy without lacunae (OMIM:621424, 1/5)
- DLST: Hereditary pheochromocytoma-paraganglioma (ORPHA:29072, frequent)
- MT-TL2: MELAS syndrome (OMIM:540000)
- IQCB1: Senior-Loken syndrome (ORPHA:3156, very frequent)
- MT-ND5: MELAS syndrome (OMIM:540000)
- TSC1: Tuberous sclerosis complex (ORPHA:805, occasional)
- ACTA2: multisystemic smooth muscle dysfunction syndrome (OMIM:613834); Familial thoracic aortic aneurysm and aortic dissection (ORPHA:91387, frequent)
- ALMS1 (ALMS1 centrosome and basal body associated protein): Alstrom syndrome (OMIM:203800); Alström syndrome (ORPHA:64, frequent)
- ACBD6: neurodevelopmental disorder with progressive movement abnormalities (OMIM:620785, 1/45)
- TMEM270: Williams syndrome (ORPHA:904, frequent)
- FUZ: Caudal regression syndrome (ORPHA:3027, occasional)
- GTF2I: Williams syndrome (ORPHA:904, frequent)
- PDGFRB (platelet derived growth factor receptor beta): Bilateral striopallidodentate calcinosis (ORPHA:1980, occasional)
- LIPE: LIPE-related familial partial lipodystrophy (OMIM:615980, 2/3)
- CEP19: Bardet-Biedl syndrome (ORPHA:110, frequent); obesity due to CEP19 deficiency (OMIM:615703, 11/11)
- HSD11B1: Hyperandrogenism due to cortisone reductase deficiency (ORPHA:168588, frequent)
- SLC37A4: glycogen storage disease Ib (OMIM:232220); glycogen storage disease Ib (OMIM:232240); Glycogen storage disease due to glucose-6-phosphatase deficiency type Ib (ORPHA:79259, occasional)
- LIMK1 (LIM domain kinase 1): Williams syndrome (ORPHA:904, frequent)
- PSKH1: cholestasis, progressive familial intrahepatic, 13 (OMIM:620962, 1/1)
- TNFRSF11A (TNF receptor superfamily member 11a): Juvenile Paget disease (ORPHA:2801, frequent)
- MKS1: Bardet-Biedl syndrome (ORPHA:110, frequent)
- MUC1: tubulointerstitial kidney disease, autosomal dominant, 2 (OMIM:174000)
- JAM2: Bilateral striopallidodentate calcinosis (ORPHA:1980, occasional)
- ADA2: Sneddon syndrome (OMIM:182410, 3/4); Sneddon syndrome (ORPHA:820, frequent); deficiency of adenosine deaminase 2 (OMIM:615688, 2/15)
- IRAK1 (interleukin 1 receptor associated kinase 1): Systemic lupus erythematosus (ORPHA:536, frequent)
- MGP: Keutel syndrome (OMIM:245150)
- TNIP1: Systemic lupus erythematosus (ORPHA:536, frequent)
- KDM6B: neurodevelopmental disorder with coarse facies and mild distal skeletal abnormalities (OMIM:618505, 1/1)
- APOB: Homozygous familial hypercholesterolemia (ORPHA:391665, frequent)
- ARHGEF15: brain small vessel disease 5 with osteoporosis (OMIM:621331, 1/7)
- POU6F2: Nephroblastoma (ORPHA:654, occasional)
- IFT54: Senior-Loken syndrome (ORPHA:3156, very frequent)
- CYP21A2: classic congenital adrenal hyperplasia due to 21-hydroxylase deficiency (OMIM:201910)
- XYLT1: autosomal recessive inherited pseudoxanthoma elasticum (OMIM:264800, 19/67)
- CUL3: pseudohypoaldosteronism type 2E (OMIM:614496)
- CFHR1: hemolytic uremic syndrome, atypical, susceptibility to, 1 (OMIM:235400)
- TNFSF4 (TNF superfamily member 4): Systemic lupus erythematosus (ORPHA:536, frequent); Narcolepsy type 1 (ORPHA:2073, frequent)
- SGSM3: autosomal recessive intellectual developmental disorder 84 (OMIM:620401, 1/1)
- SPP1: Systemic lupus erythematosus (ORPHA:536, frequent)
- BANK1: Systemic lupus erythematosus (ORPHA:536, frequent)
- ABCG8: Homozygous familial hypercholesterolemia (ORPHA:391665, frequent)
- MOG: Narcolepsy type 1 (ORPHA:2073, frequent)
- KRT18: cirrhosis, familial (OMIM:215600)
- H4C3: Tessadori-van Haaften neurodevelopmental syndrome 1 (OMIM:619758, 1/3)
- SCNN1G: Liddle syndrome 2 (OMIM:618114, 7/7); Liddle syndrome (ORPHA:526, very frequent)
- TMEM70: mitochondrial complex V (ATP synthase) deficiency, nuclear type 2 (OMIM:614052)
- CDKN2B: Multiple endocrine neoplasia type 1 (ORPHA:652, occasional)
- CTSH: Narcolepsy type 1 (ORPHA:2073, frequent)
- SLC16A2: Allan-Herndon-Dudley syndrome (ORPHA:59, frequent)
- OSGEP: Galloway-Mowat syndrome 3 (OMIM:617729, 1/2)
- TTC8: Bardet-Biedl syndrome (ORPHA:110, frequent)
- GTF2IRD1: Williams syndrome (ORPHA:904, frequent)
- MT-CO3: MELAS syndrome (OMIM:540000)
- GPC3: Nephroblastoma (ORPHA:654, occasional)
- CCND1: von Hippel-Lindau disease (OMIM:193300); Von Hippel-Lindau disease (ORPHA:892, frequent)
- MT-TH: MELAS syndrome (OMIM:540000)
- MEF2A: coronary artery disease, autosomal dominant, 1 (OMIM:608320, 8/13)
- NR3C1: Generalized glucocorticoid resistance syndrome (ORPHA:786, frequent); Cushing disease (ORPHA:96253, frequent); glucocorticoid resistance (OMIM:615962)
- ZFX: intellectual developmental disorder, X-linked, syndromic 37 (OMIM:301118, 1/14)
- FMR1: Fragile X-associated tremor/ataxia syndrome (ORPHA:93256, occasional)
- EPAS1: Sporadic pheochromocytoma/secreting paraganglioma (ORPHA:276621, frequent)
- WNK1: pseudohypoaldosteronism type 2C (OMIM:614492, 10/10)
- HR: Alopecia universalis (ORPHA:701, occasional)
- JAK2: primary familial polycythemia due to EPO receptor mutation (OMIM:133100); Polycythemia vera (ORPHA:729, very frequent)
- PDE3A (phosphodiesterase 3A): brachydactyly-arterial hypertension syndrome (OMIM:112410, 47/47); Brachydactyly-arterial hypertension syndrome (ORPHA:1276, very frequent)
- APOA1: (OMIM:620657, 1/1)
- PHOX2B: Neuroblastoma (ORPHA:635, very rare)
- YY1AP1: Grange syndrome (ORPHA:79094, frequent)
- SLC25A11: Hereditary pheochromocytoma-paraganglioma (ORPHA:29072, frequent); pheochromocytoma/paraganglioma syndrome 6 (OMIM:618464)
- PHF21A: Potocki-Shaffer syndrome (ORPHA:52022, occasional)
- NRAP: dilated cardiomopathy 2N (OMIM:621595, 1/1)
- INVS: Senior-Loken syndrome (ORPHA:3156, very frequent); nephronophthisis 2 (OMIM:602088, 3/7)
- PBX1: Renal hypoplasia, bilateral (ORPHA:97362, frequent)
- ABCB4: Low phospholipid-associated cholelithiasis (ORPHA:69663, occasional)
- C4B: Systemic lupus erythematosus (ORPHA:536, frequent)
- NFIX: Marshall-Smith syndrome (OMIM:602535)
- DNASE1: Systemic lupus erythematosus (ORPHA:536, frequent)
- SDCCAG8 (SHH signaling and ciliogenesis regulator SDCCAG8): Bardet-Biedl syndrome (ORPHA:110, frequent); Senior-Loken syndrome (ORPHA:3156, very frequent)
- SUGCT: glutaric acidemia type 3 (OMIM:231690)
- HLA-DQB1: Narcolepsy type 1 (ORPHA:2073, frequent)
- HACE1: Neuroblastoma (ORPHA:635, very rare)
- HPSE2: Urofacial syndrome (ORPHA:2704, occasional)
- PTPMT1: neurodevelopmental disorder with ataxia and brain abnormalities (OMIM:621199, 1/1)
- RRP12: Bilateral striopallidodentate calcinosis (ORPHA:1980, occasional)
- SLC20A2: Bilateral striopallidodentate calcinosis (ORPHA:1980, occasional)
- IL12B: Takayasu arteritis (ORPHA:3287, frequent)
- LAMB2: LAMB2-related infantile-onset nephrotic syndrome (OMIM:614199, 2/2); Pierson syndrome (OMIM:609049, 1/4)
- CR2 (complement C3d receptor 2): Systemic lupus erythematosus (ORPHA:536, frequent)
- ASL: Argininosuccinic aciduria (ORPHA:23, frequent)
- FCGR2B: Systemic lupus erythematosus (ORPHA:536, frequent)
- HMBS: acute intermittent porphyria (autosomal dominant) (OMIM:176000); Acute intermittent porphyria (ORPHA:79276, frequent)
- CFH (complement factor H): hemolytic uremic syndrome, atypical, susceptibility to, 1 (OMIM:235400)
- POU3F4: Xq21 microdeletion syndrome (ORPHA:1435, occasional)
- CLCNKB: Bartter syndrome type 4 (ORPHA:89938)
- TRIP13: Nephroblastoma (ORPHA:654, occasional)
- HSPB8: myopathy, myofibrillar, 13, with rimmed vacuoles (OMIM:621078, 1/1)
- MMP14: Multicentric osteolysis-nodulosis-arthropathy spectrum (ORPHA:371428, occasional)
- CLCN2: familial hyperaldosteronism type II (OMIM:605635, 1/1); Familial hyperaldosteronism type II (ORPHA:404, obligate)
- RDH8: Stargardt disease 5 (OMIM:621259, 1/1)
- NR3C2: pseudohyperaldosteronism type 2 (OMIM:605115)
- FLT1: Preeclampsia (ORPHA:275555, very frequent)
- LOX: Familial thoracic aortic aneurysm and aortic dissection (ORPHA:91387, frequent)
- STOX1: Preeclampsia (ORPHA:275555, very frequent)
- AIP: growth hormone secreting pituitary adenoma 1 (OMIM:102200); ACTH-secreting pituitary adenoma (OMIM:219090); Acromegaly (ORPHA:963, frequent)
- LMX1B: Nail-patella-like renal disease (ORPHA:2613, very frequent)
- FIG4: Yunis-Varon syndrome (ORPHA:3472, occasional)
- TP53: Adrenocortical carcinoma (ORPHA:1501, frequent); Cushing disease (ORPHA:96253, frequent)
- NF1: Hereditary pheochromocytoma-paraganglioma (ORPHA:29072, frequent); 17q11 microdeletion syndrome (ORPHA:97685, frequent); neurofibromatosis type 1 (OMIM:162200, 10/238)
- CMPK2: Bilateral striopallidodentate calcinosis (ORPHA:1980, occasional)
- ROBO4: Familial bicuspid aortic valve (ORPHA:402075, frequent)
- CORIN: atrial hypertrophic cardiomyopathy 30 (OMIM:620734, 2/2); Preeclampsia (ORPHA:275555, very frequent)
- CELA2A: abdominal obesity-metabolic syndrome 4 (OMIM:618620, 26/35)
- PRKACA: pigmented nodular adrenocortical disease, primary, 4 (OMIM:615830)
- TGFBR1: Familial thoracic aortic aneurysm and aortic dissection (ORPHA:91387, frequent)
- ARMC5: Cushing syndrome due to bilateral macronodular adrenocortical disease (ORPHA:189427, frequent); ACTH-independent macronodular adrenal hyperplasia 2 (OMIM:615954)
- LEMD3: Melorheostosis with osteopoikilosis (ORPHA:1879, occasional)
- ACAT1: Beta-ketothiolase deficiency (ORPHA:134, occasional)
- NOD2 (nucleotide binding oligomerization domain containing 2): Blau syndrome (ORPHA:90340, occasional); Blau syndrome (OMIM:186580, 4/45)
- NOTCH1: Familial bicuspid aortic valve (ORPHA:402075, frequent)
- SDHA: Hereditary pheochromocytoma-paraganglioma (ORPHA:29072, frequent); Carney triad (ORPHA:139411, occasional)
- COL4A5: X-linked Alport syndrome (ORPHA:88917, frequent); X-linked Alport syndrome (OMIM:301050)
- SLC30A9 (solute carrier family 30 member 9): psychomotor regression-oculomotor apraxia-movement disorder-nephropathy syndrome (OMIM:617595, 4/4)
- RNU7-1: Aicardi-Goutieres syndrome 9 (OMIM:619487, 5/16)
- ALK: Neuroblastoma (ORPHA:635, very rare); Ganglioneuroma (ORPHA:251992, occasional)
- CLDN16: renal hypomagnesemia 3 (OMIM:248250, 2/3)
- INF2: focal segmental glomerulosclerosis 5 (OMIM:613237)
- USP48: Cushing disease (ORPHA:96253, frequent)
- KIF1B (kinesin family member 1B): Hereditary pheochromocytoma-paraganglioma (ORPHA:29072, frequent); neuroblastoma, susceptibility to, 1 (OMIM:256700)
- GNAS: Cushing syndrome due to bilateral macronodular adrenocortical disease (ORPHA:189427, frequent); Pseudohypoparathyroidism type 1A (ORPHA:79443, occasional); ACTH-independent macronodular adrenal hyperplasia 1 (OMIM:219080)
- CD46: atypical hemolytic-uremic syndrome with MCP/CD46 anomaly (OMIM:612922, frequent)
- FN1 (fibronectin 1): Fibronectin glomerulopathy (ORPHA:84090, very frequent); glomerulopathy with fibronectin deposits 2 (OMIM:601894, 7/8)
- TRPC6: focal segmental glomerulosclerosis 2 (OMIM:603965)
- IFT172 (intraflagellar transport 172): Bardet-Biedl syndrome (ORPHA:110, frequent)
- DST: hereditary sensory and autonomic neuropathy type 6 (OMIM:614653, 1/3)
- BSCL2: Progressive encephalopathy-severe neurodegeneration-lipodystrophy syndrome (ORPHA:363400, occasional)
- MTRR: Methylcobalamin deficiency type cblE (ORPHA:2169, occasional)
- TGFB3 (transforming growth factor beta 3): Familial thoracic aortic aneurysm and aortic dissection (ORPHA:91387, frequent)
- FH (fumarate hydratase): Hereditary pheochromocytoma-paraganglioma (ORPHA:29072, frequent)
- SDHB: Hereditary pheochromocytoma-paraganglioma (ORPHA:29072, frequent); Sporadic pheochromocytoma/secreting paraganglioma (ORPHA:276621, frequent); Carney triad (ORPHA:139411, occasional)
- BAZ1B (bromodomain adjacent to zinc finger domain 1B): Williams syndrome (ORPHA:904, frequent)
- PIGA: Paroxysmal nocturnal hemoglobinuria (ORPHA:447, occasional)

Genes in whose patients this phenotype was looked for and not seen (6):
- NOS3 (nitric oxide synthase 3): Moyamoya Disease 8 (OMIM:621469, 0/2)
- KCNJ10 (potassium inwardly rectifying channel subfamily J member 10): EAST syndrome (OMIM:612780, 0/5)
- TRIM63 (tripartite motif containing 63): hypertrophic cardiomyopathy 31 (OMIM:621270, 0/1)
- ABCC8 (ATP binding cassette subfamily C member 8): maturity-onset diabetes of the young type 12 (OMIM:621196, 0/1)
- BANF1 (barrier to autointegration nuclear assembly factor 1): Nestor-Guillermo progeria syndrome (OMIM:614008, 0/2)
- SEC61A1 (SEC61 translocon subunit alpha 1): hyperuricemic nephropathy, familial juvenile type 4 (OMIM:617056, 0/5)

Further genes annotated to more specific terms (15):
- COMT (catechol-O-methyltransferase)
- STAT1 (signal transducer and activator of transcription 1)
- HIRA (histone cell cycle regulator)
- GP1BB (glycoprotein Ib platelet subunit beta)
- JMJD1C (jumonji domain containing 1C)
- RREB1 (ras responsive element binding protein 1)
- UFD1 (ubiquitin recognition factor in ER associated degradation 1)
- ARVCF (ARVCF delta catenin family member)
- TBX1 (T-box transcription factor 1)
- CCN2 (cellular communication network factor 2)
- CCR6 (C-C motif chemokine receptor 6)
- SEC24C (SEC24 homolog C, COPII component)
- MYMX (myomixer, myoblast fusion factor)
- MYMK (myomaker, myoblast fusion factor)
- LBX1 (ladybird homeobox 1)
